Organism: Mus musculus
Source: Mouse Genome Informatics, Mammalian Phenotype annotations of single-gene genotypes

Genes whose perturbation gives this phenotype (55):
- Myo1e (myosin IE): Myo1e<tm1.1Flv>/Myo1e<tm1.1Flv> PMID:19005011
- Wwtr1 (WW domain containing transcription regulator 1): Wwtr1<tm1Whun>/Wwtr1<tm1Whun> PMID:17251353; Wwtr1<tm1Hku>/Wwtr1<tm1Hku> PMID:18172001
- Fan1 (FANCD2/FANCI-associated nuclease 1): Fan1<tm1a(KOMP)Wtsi>/Fan1<tm1a(KOMP)Wtsi> PMID:27026368
- Cd151 (CD151 antigen): Cd151<tm1Nki>/Cd151<tm1Nki> PMID:17015618
- Tmem218 (transmembrane protein 218): Tmem218<Gt(OST40451)Lex>/Tmem218<Gt(OST40451)Lex> PMID:25161209
- Lgmn (legumain): Lgmn<tm1Cptr>/Lgmn<tm1Cptr> PMID:21292981
- Mpv17 (MpV17 mitochondrial inner membrane protein): Mpv17/Mpv17 PMID:18818194
- Lama5 (laminin, alpha 5): Lama5<tm3Jhm>/Lama5<tm3Jhm> PMID:16790509
- Col4a5 (collagen, type IV, alpha 5): Col4a5<em1Keha>/Y PMID:30582011
- Mitf (melanogenesis associated transcription factor): Mitf<Tg(Tff3-Tmem207)2Tamo>/Mitf<+> PMID:28666097
- Mir204 (microRNA 204): Mir204<tm1Liam>/Mir204<tm1Liam> PMID:32487559
- Pdss2 (prenyl (solanesyl) diphosphate synthase, subunit 2): Pdss2<kd>/Pdss2<kd> PMID:16120817
- Lbr (lamin B receptor): Lbr<ic-J>/Lbr<+> PMID:27483354
- Sdccag8 (serologically defined colon cancer antigen 8): Sdccag8<Gt(OST40418)Lex>/Sdccag8<Gt(OST40418)Lex> PMID:24722439
- Fbln7 (fibulin 7): Fbln7<tm1.1Hiya>/Fbln7<tm1.1Hiya> PMID:29730503
- Col4a4 (collagen, type IV, alpha 4): Col4a4<m1Btlr>/Col4a4<m1Btlr> PMID:21196518
- Upk1a (uroplakin 1A): Upk1a<em2Mgef>/Upk1a<em2Mgef> PMID:36042152
- Trpv5 (transient receptor potential cation channel, subfamily V, member 5): Trpv5<Hcalc1>/Trpv5<+> PMID:23383183; Trpv5<Hcalc1>/Trpv5<Hcalc1> PMID:23383183
- Agt (angiotensinogen): Agt<tm1Unc>/Agt<tm1Unc> PMID:7708716; Agt<tm1Ii>/Agt<tm1Ii> PMID:8675666
- Ptgs2 (prostaglandin-endoperoxide synthase 2): Ptgs2<tm1Unc>/Ptgs2<tm1Unc> PMID:8521477; Ptgs2<tm1Unc>/Ptgs2<tm1Unc> PMID:12428686; Ptgs2<tm1Jed>/Ptgs2<tm1Jed> PMID:11115063; 1 more
- Dact3 (dishevelled-binding antagonist of beta-catenin 3): Dact3<tm1.1Yegc>/Dact3<tm1.1Yegc> PMID:23580654
- Umod (uromodulin): Umod<urehr4>/Umod<+> PMID:23748428; Umod<Urehd1>/Umod<+> PMID:23748428; Umod<Urehd1>/Umod<Urehd1> PMID:23748428; 3 more
- Aga (aspartylglucosaminidase): Aga<tm1Vk>/Aga<tm1Vk> PMID:9777961
- Ren1 (renin 1 structural): Ren1<tm3Gom>/Ren1<tm3Gom> PMID:14563659; Ren1<tm1Tkh>/Ren1<tm1Tkh> PMID:15563565
- Crb3 (crumbs family member 3): Crb3<tm1.2Lprs>/Crb3<tm1.2Lprs> PMID:26631503
- Lep (leptin): Lep<ob>/Lep<ob> PMID:20634301
- Slc2a9 (solute carrier family 2 (facilitated glucose transporter), member 9): Slc2a9<tm1.2Thor>/Slc2a9<tm1.2Thor> PMID:19706426
- Grhpr (glyoxylate reductase/hydroxypyruvate reductase): Grhpr<Gt(OST383093)Lex>/Grhpr<Gt(OST383093)Lex> PMID:22189945
- Nos3 (nitric oxide synthase 3, endothelial cell): Nos3<tm1Unc>/Nos3<tm1Unc> PMID:17200185
- Fryl (FRY like transcription coactivator): Fryl<Gt(Ayu21-T312)Imeg>/Fryl<Gt(Ayu21-T312)Imeg> PMID:29409347
- Kctd1 (potassium channel tetramerisation domain containing 1): Kctd1<tm1d(EUCOMM)Wtsi>/Kctd1<tm1d(EUCOMM)Wtsi> PMID:38113115
- Mas1 (MAS1 proto-oncogene, G protein-coupled receptor): Mas1<tm1Bdr>/Mas1<tm1Bdr> PMID:19262461
- Glis2 (GLIS family zinc finger 2): Glis2<tm1Tre>/Glis2<tm1Tre> PMID:17618285; Glis2<tm1Amj>/Glis2<tm1Amj> PMID:18227149
- Gdnf (glial cell line derived neurotrophic factor): Gdnf<tm1Lmgd>/Gdnf<+> PMID:20943767
- Kcp (kielin/chordin-like protein): Kcp<tm1Gdr>/Kcp<tm1Gdr> PMID:15793581
- Wt1 (WT1 transcription factor): Wt1<tm2Hst>/Wt1<+> PMID:10077614
- Dcn (decorin): Dcn<tm1Ioz>/Dcn<tm1Ioz> PMID:11891213
- Kcnn4 (potassium intermediate/small conductance calcium-activated channel, subfamily N, member 4): Kcnn4<tm1Rklr>/Kcnn4<tm1Rklr> PMID:19706538
- Pkd1 (polycystin 1, transient receptor potential channel interacting): Pkd1<tm1Djmp>/Pkd1<tm1Djmp> PMID:15496422; Pkd1<tm1Jzh>/Pkd1<+> PMID:9988265; Pkd1<tm1Hung>/Pkd1<tm1Hung> PMID:16400024
- Xdh (xanthine dehydrogenase): Xdh<tm1Fink>/Xdh<tm1Fink> PMID:19667249; Xdh<renf>/Xdh<renf> PMID:23024809
- Rasal1 (RAS protein activator like 1 (GAP1 like)): Rasal1<tm1a(KOMP)Wtsi>/Rasal1<tm1a(KOMP)Wtsi> PMID:30158531
- Mocos (molybdenum cofactor sulfurase): Mocos<em2(IMPC)Ics>/Mocos<em2(IMPC)Ics> PMID:35372998
- Nphp3 (nephronophthisis 3 (adolescent)): Nphp3<pcy>/Nphp3<pcy> PMID:1883968
- Hspa5 (heat shock protein family A (Hsp70) member 5): Hspa5<tm1Aoe>/Hspa5<+> PMID:18158912
- Pkhd1 (polycystic kidney and hepatic disease 1): Pkhd1<tm1Sswi>/Pkhd1<tm1Sswi> PMID:18286309
- Magi2 (membrane associated guanylate kinase, WW and PDZ domain containing 2): Magi2<tm1Key>/Magi2<tm1Key> PMID:25271328
- Crim1 (cysteine rich transmembrane BMP regulator 1): Crim1<Gt(KST264)Byg>/Crim1<Gt(KST264)Byg> PMID:17460146; Crim1<Gt(KST264)Byg>/Crim1<+> PMID:17460146
- Aprt (adenine phosphoribosyl transferase): Aprt<tm1Jat>/Aprt<tm1Jat> PMID:11532086; Aprt<tm1Dwm>/Aprt<tm1Dwm> PMID:8864750
- Agtr2 (angiotensin II receptor, type 2): Agtr2<tm1Tin>/Y PMID:9551401
- Uox (urate oxidase): Uox<em1Cli>/Uox<em1Cli> PMID:28729031
- Lin7c (lin-7 homolog C, crumbs cell polarity complex component): Lin7c<tm1Dsb>/Lin7c<tm1Dsb> PMID:17923534
- Smad3 (SMAD family member 3): Smad3<tm1Cxd>/Smad3<tm1Cxd> PMID:15253712
- Col4a3 (collagen, type IV, alpha 3): Col4a3<tm1Dec>/Col4a3<tm1Dec> PMID:20197625; Col4a3<tm1.1Rkl>/Col4a3<+> PMID:20847057; Col4a3<tm1Dec>/Col4a3<tm1Dec> PMID:20847057
- Aqp2 (aquaporin 2): Aqp2<tm1(cre)Blyg>/Aqp2<tm1(cre)Blyg> PMID:17229678
- Cd1d1 (CD1d1 antigen): Cd1d1<tm1Luc>/Cd1d1<tm1Luc> PMID:12902521

Phenotype: renal interstitial fibrosis
formation of fibrous tissue within the functional space in the kidney beneath the individual filters (glomeruli) as a result of repair or a reactive process
Identifier: MP:0003215
Parent terms: is a renal fibrosis; is a abnormal kidney interstitium morphology
